Organism: Homo sapiens
Source: miEAA, miRWalk GO mature

microRNAs (19):
- hsa-miR-1-3p
- hsa-miR-10a-5p
- hsa-miR-10b-5p
- hsa-miR-1229-3p
- hsa-miR-125a-5p
- hsa-miR-125b-5p
- hsa-miR-15a-5p
- hsa-miR-15b-5p
- hsa-miR-192-5p
- hsa-miR-197-3p
- hsa-miR-215-5p
- hsa-miR-221-3p
- hsa-miR-27a-3p
- hsa-miR-29c-3p
- hsa-miR-3176
- hsa-miR-335-5p
- hsa-miR-423-5p
- hsa-miR-450b-5p
- hsa-miR-92a-3p

microRNA set: GO0045682 regulation of epidermis development
